Transcription factor: msl-3 (male-specific lethal 3)
Species: Drosophila melanogaster
Database: TFLink, small- and large-scale evidence

Targets (307):
14-3-3zeta, 4E-T, Ace, Alp12, alpha-Est10, AMPKalpha, AP-1gamma, Aprt, apt, apt-RB, aralar1, Argk1, Atpalpha, Bacc, BcDNA.GH05095, Blimp-1, bol, brat, bru-2-RE, bru2, btd, bun, Bx, by, Cad96Ca,
Ccdc56, CG10249-RJ, CG10433, CG10660, CG11071-RA, CG1146, CG11658, CG12128, CG12128-RA, CG12214-RB, CG12290, CG12730, CG13085, CG13204, CG13506, CG13654, CG13917, CG14053, CG14053-RA, CG14223, CG14656-RA, CG14755-RA, CG14787, CG15211, CG15247,
CG15247-RA, CG15767, CG15780, CG16717, CG16936-RA, CG17321, CG17600, CG17735-RB, CG17834, CG17838-RE, CG17838-RF, CG1806, CG1907, CG1998, CG2865, CG3097, CG31522, CG31522-RD, CG31763-RA, CG32016-RC, CG32521-RA, CG32549-RA, CG32782-RC, CG32813, CG32813-RC,
CG32813-RD, CG32813-RE, CG33120, CG33947, CG34339-RB, CG34346-RD, CG34352-RA, CG3842, CG42388-RF, CG46385, CG4733, CG4949, CG5953, CG6424, CG6656, CG7985, CG9114, CG9784, CG9921, CG9932, CHES-1-like, CHES-1-like-RA, CHES-1-like-RB, chrb, Chsy,
Cnx14D, comm, corto, cpo, CrebA, ct, ctrip, Dhit, disco, Dll, dnc, Dp1, Dsor1, Dsp1, dve, e(r), E23, E5, Eip74EF, Eip75B, elB, en, enc, Fmr1, foxo,
fs(1)h, ftz-f1, fus, fz, Gadd45, Galphaf, Gbeta13F, gem, Gfat2, Glut4EF, Glyp, Gpdh1, gro, GstE12, HDAC6, HDAC6-RB, Hers, Hnf4, Hr3, Hr38, imd, Indy, insb, IP3K1, IP3K1-RA,
Iyd, jbug, Kank, l(1)G0320, l(1)G0469, lawc, lbm, lic, lola, Lpin, mab-21, Mal-A5, mamo, mamo-RC, mbl, Mct1, melt, MFS10, MFS14, mgl, mip40, Mitf, mlt, Mnr, Mnt,
Mob2, Moca-cyp, Moe, moody, Mrp4, msi, msi-RB, Msp300, mthl5, mtTFB1, mura, mura-RC, Myc, MYPT-75D, mys, Naprt, nej, noc, nod, Nost, Nt5b, Ntan1, NTPase, nub, numb,
oc, Octalpha2R, Ogg1, omd, orion, ovo, Paics, pan, Parg, Pax, Pax-RF, Pde8, Pdk1, pdm3, Pfrx, Pfrx-RA, Pgk, ph-d, ph-d-RB, Pino, Pka-R2, PP2A-B'-RC, PP2A-B'-RK, Prp16, Prps,
ps, ps-RK, ptc, pum, Pvf1, Rac2, rdx, Reg-5, rhea, rhea-RA, RhoGAPp190, RhoGEF64C, ric8a, rictor, RnpS1, RpL7A, RpS28b, S6KL, sbb, scyl, sd, sesB, Sfp26Ad, sgg, shot,
Shrm, Sik2, sima, Sin3A, skd, SNF4Agamma, sob, soti, spri, spz, sqz, stv, Syp, tal-1A, tal-2A, tal-3A, tal-AA, Tango5, Tao, tara, Ten-m, Tet, Thor, tio, tkv,
tkv-RA, tkv-RC, Tlk, tlk-RC, Tmhs, tmod, tmod-RA, tmod-RC, tna, tna-RB, Tob, Top1, tou, Tret1-1, Trf2, Trl, tsh, ttk, tutl, tws, UbcE2H, Ubi-p5E, Ubqn, unc-4, ush,
Vha68-2, wapl, wcy, wit, wrd, yuri, Zasp52
